# hypoglossal nucleus development

Organism: Homo sapiens
Source: Gene Ontology annotations
Aspect: biological process
Evidence codes: IEA electronic annotation

The process whose specific outcome is the progression of the hypoglossal nucleus over time, from its formation to the mature structure.

Genes annotated directly (1):
- ATF2 (activating transcription factor 2): involved in, IEA

Identifier: GO:0021743
Parent terms: is a neural nucleus development; part of medulla oblongata development
